Organism: Xenopus laevis
Source: Gene Ontology annotations
Aspect: molecular function
Evidence codes: IEA electronic annotation

Genes annotated directly (1):
- lipt2.S: enables, IEA

GO term: lipoyl(octanoyl) transferase activity
Catalysis of the reaction: L-lysyl-[protein] + octanoyl-[ACP] = H+ + holo-[ACP] + N6-octanoyl-L-lysyl-[protein].
Identifier: GO:0033819
Synonyms: lipoate/octanoate transferase activity; lipoyl (octanoyl)-acyl carrier protein:protein transferase activity; lipoyl (octanoyl)-acyl-carrier-protein-protein N-lipoyltransferase activity; octanoyl-acyl carrier protein-protein N-octanoyltransferase activity; octanoyl-acyl-carrier-protein-protein N-octanoyltransferase activity; octanoyl-acyl-carrier-protein:protein N-octanoyltransferase activity
Parent terms: is a acyltransferase activity, transferring groups other than amino-acyl groups; is a catalytic activity, acting on a protein
